Sorex hoyi: curated Gene Ontology annotations
Source: UniProt-GOA
Evidence codes: ISS sequence or structural similarity

mitochondrial inner membrane (cellular component, GO:0005743)
- MT-CYB (Cytochrome b): located in, ISS
